# nuclear mRNA surveillance of meiosis-specific transcripts

Organism: Macaca mulatta
Source: Gene Ontology annotations
Aspect: biological process
Evidence codes: IBA biological aspect of ancestor

The chemical reactions and pathways resulting in the selective degradation of meiosis-specific transcripts during vegetative growth, by a mechanism that requires determinant of selective removal (DSR) sequences in the targeted mRNAs and involves a YTH family protein.

Genes annotated directly (1):
- ERH (ERH mRNA splicing and mitosis factor): involved in, IBA

Identifier: GO:0033621
Synonyms: degradation of meiosis-specific transcripts; mRNA breakdown, meiosis-specific transcripts; mRNA catabolism, meiosis-specific transcripts; mRNA degradation, meiosis-specific transcripts; nuclear mRNA catabolic process, meiosis-specific transcripts; nuclear-transcribed mRNA catabolic process, meiosis-specific transcripts
Parent terms: is a nuclear mRNA surveillance
